GO term: negative chemotaxis
Species: Caenorhabditis elegans
Database: Gene Ontology annotations
Description: The directed movement of a motile cell or organism towards a lower concentration of a chemical.
Identifier: GO:0050919
Synonyms: chemoaversion; chemorepulsion
Parent terms: is a chemotaxis
Child terms with annotated genes: chemorepulsion of axon (6)
Aspect: biological process
Evidence codes: IBA biological aspect of ancestor; IMP mutant phenotype

Genes annotated directly (4):
- mab-20 (Semaphorin-2A): involved in, IBA
- smp-2 (Sema domain-containing protein): involved in, IBA
- smp-1 (Sema domain-containing protein;Semaphorin-1A): involved in, IBA
- odr-1 (guanylate cyclase): involved in, IMP PMID:10774726

Further genes annotated to more specific terms (6):
unc-44, mig-2, unc-33, ced-10, unc-40, unc-5
